Organism: Homo sapiens
Source: DisGeNET, all sources
Class: Disease or Syndrome

Score 0.1 to 0.3 (8):
- FGF3 (fibroblast growth factor 3)
- KCNE1 (potassium voltage-gated channel subfamily E regulatory subunit 1)
- KCNQ1 (potassium voltage-gated channel subfamily Q member 1)
- PEX6 (peroxisomal biogenesis factor 6)
- RDX (radixin)
- CIB2 (calcium and integrin binding family member 2)
- MYO15A (myosin XVA)
- TBC1D24 (TBC1 domain family member 24)

Score below 0.1, mostly text-mined (2):
TRIOBP, COCH

Disease: Profound sensorineural hearing impairment
UMLS: C4023338
